Drugs and their targets in the Therapeutic Target Database (DSigDB)
Organism: Homo sapiens

CHEMBL381991: inhibitor of APP
CHEMBL377929: inhibitor of APP
CHEMBL300172: inhibitor of APP
2,5-bis(4-nitrophenyl)thiophene: inhibitor of APP
2,5-bis(4-Hydroxyphenyl)thiophene: inhibitor of APP
DL-Methionine sulfoxide: inhibitor of APP, TYMS
6-Hydroxyflavanone: inhibitor of AR
CHEMBL470204: inhibitor of AR
fluoxymesterone: agonist of AR; drug s of AR
CHEMBL490955: inhibitor of AR
CHEMBL462664: inhibitor of AR
testosterone propionate: inhibitor of AR
Hydroxyflutamide: antagonist of AR; drug s of AR
CHEMBL443970: inhibitor of AR
5-Hydroxyflavone: inhibitor of AR
RU-56187: inhibitor of AR
diarylphenol, 5b: inhibitor of AR
CALUSTERONE: inhibitor of AR
fludrocortisone: agonist of NR3C2; drug s of NR3C2; inhibitor of AR
Epiestradiol: antagonist of AR
CHEMBL490956: inhibitor of AR
PF-998425: inhibitor of AR
testosterone: agonist of AR; drug s of AR
CHEMBL210924: inhibitor of AR
CHEMBL462025: inhibitor of AR
CHEMBL490957: inhibitor of AR
Enzalutamide: drug s of AR
CHEMBL448454: inhibitor of AR
nandrolone: agonist of AR; drug s of AR
LGD-2226: inhibitor of AR
1,2-DIBROMO-4-(1,2-DIBROMOETHYL)CYCLOHEXANE: inhibitor of AR
CHEMBL462022: inhibitor of AR
flutamide: antagonist of AR; drug s of AR
CHEMBL491493: inhibitor of AR
CHEMBL462665: inhibitor of AR
SureCN12158649: inhibitor of AR
dromostanolone: drug s of AR
5-Methoxyflavone: inhibitor of AR
CHEMBL464764: inhibitor of AR
CHEMBL453244: inhibitor of AR
